glycogen storage disease IXa1
Homo sapiens, GenCC gene-disease validity submissions

Identifier: MONDO:0010598

Genes (1):
- PHKA2 (phosphorylase kinase regulatory subunit alpha 2): definitive (x-linked, Ambry Genetics); strong (x-linked, Genomics England PanelApp); strong (x-linked, Labcorp Genetics (formerly Invitae)) PMID:2303074 PMID:7711737; strong (x-linked, PanelApp Australia) PMID:7711737 PMID:7847371
